Organism: Mus musculus
Source: Gene Ontology annotations
Aspect: molecular function
Evidence codes: EXP inferred from experiment; IBA biological aspect of ancestor; IEA electronic annotation; ISO sequence orthology; ISS sequence or structural similarity

Genes annotated directly (3):
- Fig4 (FIG4 phosphoinositide 5-phosphatase): enables, IEA; ISS; IBA; ISO
- Inpp5e (inositol polyphosphate-5-phosphatase E): enables, EXP PMID:10806194; IEA
- Ptprq (protein tyrosine phosphatase receptor type Q): enables, IEA

GO term: phosphatidylinositol-3,5-bisphosphate 5-phosphatase activity
Catalysis of the reaction: a 1,2-diacyl-sn-glycero-3-phospho-(1D-myo-inositol-3,5-bisphosphate) + H2O = a 1,2-diacyl-sn-glycero-3-phospho-(1D-myo-inositol-3-phosphate) + phosphate.
Identifier: GO:0043813
Synonyms: phosphatidylinositol 3,5-bisphosphate 5-phosphatase activity
Parent terms: is a phosphatidylinositol phosphate 5-phosphatase activity; is a phosphatidylinositol-3,5-bisphosphate phosphatase activity
